CREB3L2 (Homo sapiens): relations recorded in curated interaction databases

CREB3L2 interacts with CEP19 (IntAct/BioGRID) [PMID 21988832]; CREB3 (IntAct/BioGRID) [PMID 26186194, 28514442, 33961781]; CREB3L1 (IntAct/BioGRID) [PMID 28514442, 33961781]; CREB3L3 (BioGRID) [PMID 33961781]; DYNLL1 (IntAct/BioGRID) [PMID 20360068]; ELAVL1 (BioGRID) [PMID 19322201]; FAS (BioGRID) [PMID 34917906]; FBXW7 (BioGRID) [PMID 25720964]; GABARAPL1 (BioGRID) [PMID 32296183]; GAS7 (IntAct/BioGRID) [PMID 21988832]; GCFC2 (IntAct/BioGRID) [PMID 21988832]; GULP1 (IntAct/BioGRID) [PMID 21988832]; H4C1 (BioGRID) [PMID 30804502]; H4C11 (BioGRID) [PMID 30804502]; H4C12 (BioGRID) [PMID 30804502]; H4C13 (BioGRID) [PMID 30804502]; H4C14 (BioGRID) [PMID 30804502]; H4C15 (BioGRID) [PMID 30804502]; H4C16 (BioGRID) [PMID 30804502]; H4C2 (BioGRID) [PMID 30804502]; H4C3 (BioGRID) [PMID 30804502]; H4C4 (BioGRID) [PMID 30804502]; H4C5 (BioGRID) [PMID 30804502]; H4C6 (BioGRID) [PMID 30804502]; H4C8 (BioGRID) [PMID 30804502].
CREB3L2 interacts with H4C9 (BioGRID) [PMID 30804502]; HNRNPL (BioGRID) [PMID 28611215]; PCNA (IntAct) [PMID 26030842]; PTP4A1 (IntAct/BioGRID) [PMID 18255255]; PXN (IntAct/BioGRID) [PMID 21988832]; RGS16 (IntAct/BioGRID) [PMID 21988832]; RND1 (IntAct/BioGRID) [PMID 18255255]; TGOLN2 (BioGRID) [PMID 35696571]; TRIM25 (BioGRID) [PMID 29117863]; ZNF212 (IntAct/BioGRID) [PMID 18255255].